# Glucosylceramide

Organism: Homo sapiens
Source: Harmonizome dataset HMDB Metabolites of Enzymes
Set type: metabolite
Association: protein-metabolite associations by manual literature curation
Measurement: association by literature curation

Any of the cerebrosides in which the monosaccharide head group is glucose. (Chemical Entities of Biological Interest Ontology, CHEBI_36500)

Genes (60):
- SMPD3 (sphingomyelin phosphodiesterase 3)
- SMPD2 (sphingomyelin phosphodiesterase 2)
- LCT (lactase)
- CD1B (CD1b molecule)
- CD1A (CD1a molecule)
- SMPD1 (sphingomyelin phosphodiesterase 1)
- PIGT (phosphatidylinositol glycan anchor biosynthesis class T)
- ENPP7 (ectonucleotide pyrophosphatase/phosphodiesterase 7)
- CERS1 (ceramide synthase 1)
- LBP (lipopolysaccharide binding protein)
- CD1C (CD1c molecule)
- ABCA7 (ATP binding cassette subfamily A member 7)
- PLEKHA8P1 (pleckstrin homology domain containing A8 pseudogene 1)
- GPAA1 (glycosylphosphatidylinositol anchor attachment 1)
- B3GNT5 (UDP-GlcNAc:betaGal beta-1,3-N-acetylglucosaminyltransferase 5)
- ASAH2B (N-acylsphingosine amidohydrolase 2B)
- GBA1 (glucosylceramidase beta 1)
- PIGA (phosphatidylinositol glycan anchor biosynthesis class A)
- PIGU (phosphatidylinositol glycan anchor biosynthesis class U)
- PIGL (phosphatidylinositol glycan anchor biosynthesis class L)
- PIGQ (phosphatidylinositol glycan anchor biosynthesis class Q)
- GLB1 (galactosidase beta 1)
- PIGM (phosphatidylinositol glycan anchor biosynthesis class M)
- PIGN (phosphatidylinositol glycan anchor biosynthesis class N)
- GLTP (glycolipid transfer protein)
- NPC2 (NPC intracellular cholesterol transporter 2)
- PIGF (phosphatidylinositol glycan anchor biosynthesis class F)
- B4GALT6 (beta-1,4-galactosyltransferase 6)
- ASAH1 (N-acylsphingosine amidohydrolase 1)
- PIGG (phosphatidylinositol glycan anchor biosynthesis class G (EMM blood group))
- GALC (galactosylceramidase)
- B3GALT5 (beta-1,3-galactosyltransferase 5)
- UGCG (UDP-glucose ceramide glucosyltransferase)
- PIGP (phosphatidylinositol glycan anchor biosynthesis class P)
- KLRB1 (killer cell lectin like receptor B1)
- PIGV (phosphatidylinositol glycan anchor biosynthesis class V)
- PIGC (phosphatidylinositol glycan anchor biosynthesis class C)
- PIGX (phosphatidylinositol glycan anchor biosynthesis class X)
- CD1D (CD1d molecule)
- PLEKHA8 (pleckstrin homology domain containing A8)
- GLTPD2 (glycolipid transfer protein domain containing 2)
- ACER2 (alkaline ceramidase 2)
- PIGH (phosphatidylinositol glycan anchor biosynthesis class H)
- SMPD4 (sphingomyelin phosphodiesterase 4)
- GBA2 (glucosylceramidase beta 2)
- CPTP (ceramide-1-phosphate transfer protein)
- PIGW (phosphatidylinositol glycan anchor biosynthesis class W)
- GBGT1 (globoside alpha-1,3-N-acetylgalactosaminyltransferase 1 (FORS blood group))
- PIGS (phosphatidylinositol glycan anchor biosynthesis class S)
- PIGK (phosphatidylinositol glycan anchor biosynthesis class K)
- GM2A (ganglioside GM2 activator)
- CERS5 (ceramide synthase 5)
- ASAH2 (N-acylsphingosine amidohydrolase 2)
- ACER1 (alkaline ceramidase 1)
- CD1E (CD1e molecule)
- PIGZ (phosphatidylinositol glycan anchor biosynthesis class Z (Gwada blood group))
- CERT1 (ceramide transporter 1)
- PIGO (phosphatidylinositol glycan anchor biosynthesis class O)
- PIGB (phosphatidylinositol glycan anchor biosynthesis class B)
- PIGY (phosphatidylinositol glycan anchor biosynthesis class Y)

Link: http://www.hmdb.ca/metabolites/HMDB00140
